Organism: Homo sapiens
Source: Human Phenotype Ontology gene annotations

Genes with this phenotype in their diseases (6):
- MLX (MAX dimerization protein MLX): Takayasu arteritis (ORPHA:3287, frequent)
- HLA-DRB1 (major histocompatibility complex, class II, DR beta 1): Giant cell arteritis (ORPHA:397, frequent)
- IL12B (interleukin 12B): Takayasu arteritis (ORPHA:3287, frequent)
- HLA-B (major histocompatibility complex, class I, B): Giant cell arteritis (ORPHA:397, frequent); Takayasu arteritis (ORPHA:3287, frequent)
- PTPN22 (protein tyrosine phosphatase non-receptor type 22): Giant cell arteritis (ORPHA:397, frequent)
- P4HA2 (prolyl 4-hydroxylase subunit alpha 2): Giant cell arteritis (ORPHA:397, frequent)

Phenotype: Carotidynia
Pain or tenderness in the region of the carotid artery.
Identifier: HP:6000944
Parent terms: is a Pain in head and neck region
